# PMC9549388-mmc6.xlsx-PPAR-PPARA PPARA

Organism: Homo sapiens
Source: Enrichr library Rummagene transcription factors
Set type: gene sets mined from supplementary tables of open-access papers
Resource: https://rummagene.com/

Genes (71):
- SCD (stearoyl-CoA desaturase)
- CPT1B (carnitine palmitoyltransferase 1B)
- ACOX1 (acyl-CoA oxidase 1)
- FADS2 (fatty acid desaturase 2)
- OLR1 (oxidized low density lipoprotein receptor 1)
- AQP7P3 (aquaporin 7 pseudogene 3)
- CYP27A1 (cytochrome P450 family 27 subfamily A member 1)
- ACADL (acyl-CoA dehydrogenase long chain)
- CYP7A1 (cytochrome P450 family 7 subfamily A member 1)
- PCK2 (phosphoenolpyruvate carboxykinase 2, mitochondrial)
- ADIPOQ (adiponectin, C1Q and collagen domain containing)
- APOA1 (apolipoprotein A1)
- PDPK2P (3-phosphoinositide dependent protein kinase 2, pseudogene)
- PCK1 (phosphoenolpyruvate carboxykinase 1)
- ME1 (malic enzyme 1)
- ACAA1 (acetyl-CoA acyltransferase 1)
- EHHADH (enoyl-CoA hydratase and 3-hydroxyacyl CoA dehydrogenase)
- CPT2 (carnitine palmitoyltransferase 2)
- SLC27A5 (solute carrier family 27 member 5)
- ACOX2 (acyl-CoA oxidase 2)
- ILK (integrin linked kinase)
- ACSBG1 (acyl-CoA synthetase bubblegum family member 1)
- ACSL5 (acyl-CoA synthetase long chain family member 5)
- LPL (lipoprotein lipase)
- PPARG (peroxisome proliferator activated receptor gamma)
- FABP5 (fatty acid binding protein 5)
- ACADM (acyl-CoA dehydrogenase medium chain)
- CYP4A11 (cytochrome P450 family 4 subfamily A member 11)
- ACSBG2 (acyl-CoA synthetase bubblegum family member 2)
- MMP1 (matrix metallopeptidase 1)
- FABP1 (fatty acid binding protein 1)
- FABP5P3 (fatty acid binding protein 5 pseudogene 3)
- CPT1C (carnitine palmitoyltransferase 1C)
- FABP2 (fatty acid binding protein 2)
- APOA2 (apolipoprotein A2)
- FABP4 (fatty acid binding protein 4)
- SCP2 (sterol carrier protein 2)
- SLC27A4 (solute carrier family 27 member 4)
- RXRA (retinoid X receptor alpha)
- ACSL3 (acyl-CoA synthetase long chain family member 3)
- SORBS1 (sorbin and SH3 domain containing 1)
- CYP4A22 (cytochrome P450 family 4 subfamily A member 22)
- PDPK1 (3-phosphoinositide dependent protein kinase 1)
- APOA5 (apolipoprotein A5)
- PLIN1 (perilipin 1)
- RXRG (retinoid X receptor gamma)
- NR1H3 (nuclear receptor subfamily 1 group H member 3)
- ACSL1 (acyl-CoA synthetase long chain family member 1)
- ACSL4 (acyl-CoA synthetase long chain family member 4)
- GK2 (glycerol kinase 2)
- SLC27A2 (solute carrier family 27 member 2)
- ANGPTL4 (angiopoietin like 4)
- SLC27A1 (solute carrier family 27 member 1)
- AQP7B (aquaporin 7B)
- DBI (diazepam binding inhibitor, acyl-CoA binding protein)
- CYP8B1 (cytochrome P450 family 8 subfamily B member 1)
- AQP7 (aquaporin 7)
- FABP3 (fatty acid binding protein 3)
- CD36 (CD36 molecule (CD36 blood group))
- HMGCS2 (3-hydroxy-3-methylglutaryl-CoA synthase 2)
- PPARD (peroxisome proliferator activated receptor delta)
- ACSL6 (acyl-CoA synthetase long chain family member 6)
- SLC27A6 (solute carrier family 27 member 6)
- APOC3 (apolipoprotein C3)
- CPT1A (carnitine palmitoyltransferase 1A)
- UCP1 (uncoupling protein 1)
- FABP6 (fatty acid binding protein 6)
- RXRB (retinoid X receptor beta)
- ACOX3 (acyl-CoA oxidase 3, pristanoyl)
- PLTP (phospholipid transfer protein)
- FABP7 (fatty acid binding protein 7)

Study: PMC9549388
